# dihydronicotinamide riboside quinone reductase activity

Organism: Macaca mulatta
Source: Gene Ontology annotations
Aspect: molecular function
Evidence codes: IEA electronic annotation

Catalysis of the reaction: 1-(beta-D-ribofuranosyl)-1,4-dihydronicotinamide + a quinone = 1-(beta-D-ribofuranosyl)nicotinamide + a hydroquinone.

Genes annotated directly (1):
- NQO2 (N-ribosyldihydronicotinamide:quinone dehydrogenase 2): enables, IEA

Identifier: GO:0001512
Synonyms: ribosyldihydronicotinamide dehydrogenase (quinone) activity
Parent terms: is a oxidoreductase activity, acting on diphenols and related substances as donors
